GO term: phosphatidylinositol-3-phosphate biosynthetic process
Species: Canis lupus familiaris
Database: Gene Ontology annotations
Description: The chemical reactions and pathways resulting in the formation of phosphatidylinositol-3-phosphate, a phosphatidylinositol monophosphate carrying the phosphate group at the 3-position.
Identifier: GO:0036092
Synonyms: phosphatidylinositol-3-phosphate anabolism; phosphatidylinositol-3-phosphate biosynthesis; phosphatidylinositol-3-phosphate formation; phosphatidylinositol-3-phosphate synthesis; PI(3)P biosynthesis; PtdIns3P biosynthesis
Parent terms: is a phosphatidylinositol phosphate biosynthetic process
Aspect: biological process
Evidence codes: IBA biological aspect of ancestor; IEA electronic annotation

Genes annotated directly: involved in, IBA; IEA (8):
PIK3C2A PIK3C2B PIK3C2G PIK3C3 PIK3CB PIK3CD PIK3CG UVRAG

Genes annotated directly: involved in, IEA (7):
- INPP4A (inositol polyphosphate-4-phosphatase type I A)
- ATG14 (autophagy related 14)
- FIG4 (FIG4 phosphoinositide 5-phosphatase)
- ATM (ATM serine/threonine kinase)
- INPP4B (inositol polyphosphate-4-phosphatase type II B)
- PIK3R4 (phosphoinositide-3-kinase regulatory subunit 4)
- PIK3CA (phosphatidylinositol-4,5-bisphosphate 3-kinase catalytic subunit alpha)
